Organism: Mus musculus
Source: Gene Ontology annotations
Aspect: molecular function
Evidence codes: IBA biological aspect of ancestor; IEA electronic annotation; ISO sequence orthology; ISS sequence or structural similarity

Genes annotated directly (2):
- Acsl3 (acyl-CoA synthetase long-chain family member 3): enables, IEA; ISS; ISO
- Acsbg2 (acyl-CoA synthetase bubblegum family member 2): enables, IEA; ISS; ISO

Genes annotated directly: enables, IEA; ISS; IBA; ISO (4):
- Acsl1 (acyl-CoA synthetase long-chain family member 1)
- Acsl4 (acyl-CoA synthetase long-chain family member 4)
- Acsl5 (acyl-CoA synthetase long-chain family member 5)
- Acsl6 (acyl-CoA synthetase long-chain family member 6)

Genes annotated directly: enables, IEA (5):
Slc27a6, Slc27a2, Slc27a1, Slc27a3, Slc27a4

GO term: arachidonate-CoA ligase activity
Catalysis of the reaction: arachidonate + ATP + CoA = AMP + arachidonoyl-CoA + diphosphate + H+.
Identifier: GO:0047676
Parent terms: is a long-chain fatty acid-CoA ligase activity
